MSC (musculin)
Homo sapiens, ChEA3, Enrichr query co-occurrence library

Content: the 300 genes that most often appear with the factor in gene lists submitted for enrichment analysis

Co-occurring genes (299):
BHLHE40, CXCL10, CCL2, TNFAIP6, PTGS2, ICAM1, EGR1, SERPINE1, ATF3, DDR2, EGR2, TGFBI, THBS1, IL6, TNFAIP3, IER3, FN1, DLEC1, CYP1B1, PXDN, INHBA, DDIT4, HOOK2, GEM, TNC,
KLF4, NFKBIA, SERPINE2, FOS, JUNB, G0S2, IGFBP3, NCOA3, IL1B, DUSP6, COL5A1, COL1A1, CDKN1A, SERPINB8, SPHK1, SOCS3, VCAN, GADD45B, SMIM29, CCN2, VIM, CD44, CXCL8, DUSP12, PLAUR,
GFPT2, NELL2, NIBAN1, SULF1, LPAR1, PRDM1, CXXC1, VCAM1, SGK1, COL4A1, GBP2, EMP1, COL4A2, RELB, AURKB, CCL5, HMOX1, BIRC3, DUSP5, MMP2, IRF1, CXCL2, JUN, SLC7A5, ADAM19,
PTX3, CEBPD, MRTFA, MT2A, CCL20, TGM2, VSIG2, ABCA1, CD83, IGFBP5, SLC7A11, LOXL2, SPARC, ADM, NR4A2, PLPPR3, CXCL1, SOD2, TNFAIP2, GPNMB, LGALS1, MAFF, ANXA1, ID3, PHLDA1,
COL3A1, MMP9, DPYSL3, NT5E, CXCR4, STAT1, ADAM12, C3, TINAGL1, NNMT, CD82, COL6A1, RGS2, PTP4A3, MYC, ACTA2, NUPR1, LIF, TIMP1, RGS16, DUSP4, GDF15, IL1R1, LOX, PRRX1,
TIMP3, CCN1, NR4A3, PDE4B, DCN, OLFML2B, BCL3, SLC2A3, CPA4, MME, PLAU, COL6A3, ITM2C, PMEPA1, GREM1, ID2, BASP1, SDC4, LUM, IL7R, CXCL12, FBN1, NFKB2, COL5A2, C1QTNF1,
THBS2, IFIT3, RND3, SFRP1, KLF2, MMP14, TAGLN, WNT5A, FAP, CRISPLD2, COL6A2, CCND2, ETS1, FHL2, NFKBIZ, KLF6, FST, EPAS1, LRIG1, CNTN1, UPP1, ENC1, COL15A1, GLI2, ZEB2,
HTRA1, HAS2, STC2, DACT1, MAFB, CSTB, PFKFB3, SNAI2, KYNU, SRGN, ADAMTS1, DRAM1, VEGFA, CEBPB, PDGFRA, JAG1, POSTN, FOSB, ANXA2, LGALS3, STAT4, LAMB3, HBEGF, ZC3H12A, SLC15A3,
TRAF1, IFITM3, IGFBP7, DPYSL2, ANGPTL4, BCL6, ISG20, PDPN, FOSL2, BCAT1, MAP3K8, SERPINB2, IL1A, CSF1, TFPI2, APOE, F2R, PRNP, IRAK2, IGFBP4, HLX, IFITM1, PXMP2, HEY1, ENPP2,
ITGA5, ACKR3, COL1A2, LTBP3, EGR3, IFIT2, SLC1A3, PTGER4, NR4A1, TNFRSF9, THY1, BMP2, PRKCSH, CD74, SERPINF1, PPP1R15A, FSCN1, CCND1, NRP1, MGLL, GADD45A, CDH11, RFTN1, IRF8, OSER1,
PMAIP1, CFH, NFIL3, S100A4, GJA1, NFKB1, PLXDC2, TBX3, RGS4, LRRC32, EDN1, NDRG1, RRAD, SOX9, TNS1, NCF2, VEGFC, PID1, HECA, PDGFC, IFI44, PCDHB16, GCH1, ISG15, SPON2,
PPARG, MAF, ADAMTS2, NID1, SPSB1, BHLHE41, TGFB2, ARID5B, CHAC1, ALOX5AP, KLF9, TRIB3, PRSS23, SERPINH1, DUSP10, RGS1, COL16A1, EMP3, AKAP12, NAMPT, BTG2, CAV1, LONP1, KCNE4
